Organism: Homo sapiens
Source: Harmonizome dataset Pathway Commons Protein-Protein Interactions
Set type: interacting protein
Association: protein-protein associations from low-throughput or high-throughput protein-protein interaction data
Measurement: association by data aggregation

Genes (32):
- RPAIN (RPA interacting protein)
- FZR1 (fizzy and cell division cycle 20 related 1)
- CDC27 (cell division cycle 27)
- MAPK1 (mitogen-activated protein kinase 1)
- PLK1 (polo like kinase 1)
- SGO1 (shugoshin 1)
- STAG2 (STAG2 cohesin complex component)
- CDC16 (cell division cycle 16)
- RAD21 (RAD21 cohesin complex component)
- XRCC6 (X-ray repair cross complementing 6)
- LARP1 (La ribonucleoprotein 1, translational regulator)
- CCNB1 (cyclin B1)
- AURKB (aurora kinase B)
- MAPK3 (mitogen-activated protein kinase 3)
- KDM1A (lysine demethylase 1A)
- IRAK3 (interleukin 1 receptor associated kinase 3)
- PDS5B (PDS5 cohesin associated factor B)
- HNF4A (hepatocyte nuclear factor 4 alpha)
- NAA16 (N-alpha-acetyltransferase 16, NatA auxiliary subunit)
- UBC (ubiquitin C)
- CETN2 (centrin 2)
- PDS5A (PDS5 cohesin associated factor A)
- SMC3 (structural maintenance of chromosomes 3)
- TTLL3 (tubulin tyrosine ligase like 3)
- CCNB2 (cyclin B2)
- WAPL (WAPL cohesin release factor)
- SENP2 (SUMO specific peptidase 2)
- SMC1A (structural maintenance of chromosomes 1A)
- CDK1 (cyclin dependent kinase 1)
- ESPL1 (extra spindle pole bodies like 1, separase)
- ONECUT1 (one cut homeobox 1)
- STAG1 (STAG1 cohesin complex component)

Set: CDCA5
cell division cycle associated 5.  (NCBI Entrez Gene Database, 113130)
Link: http://www.ncbi.nlm.nih.gov/gene/113130
